# HP_DUODENITIS

Organism: Homo sapiens
Source: MSigDB 2026.2.Hs, Human Phenotype Ontology

Duodenitis. Inflammation of the lining of the upper small intestine (duodenum). [PMID:16679353]

Members (6):
FLT3LG ADAM17 PTCRA IRF4 IPO8 CARD8

Exact source: HP:0033117
